attachment of meiotic spindle microtubules to kinetochore
Saccharomyces cerevisiae S288C, Gene Ontology annotations

The cellular process in which spindle microtubules become physically associated with the proteins making up the kinetochore complex in meiosis.

Identifier: GO:0051316
Synonyms: attachment of spindle microtubules to meiotic chromosome
Parent terms: is a attachment of spindle microtubules to kinetochore; is a meiotic cell cycle process; part of meiotic metaphase chromosome alignment
Child terms with annotated genes: spindle attachment to meiosis I kinetochore (5)
Aspect: biological process
Evidence codes: NAS non-traceable author statement

Genes annotated directly (4):
- BIR1 (survivin): involved in, NAS PMID:19158380
- IPL1 (aurora kinase): involved in, NAS PMID:19158380
- NBL1 (borealin): involved in, NAS PMID:19158380
- SLI15 (Sli15p): involved in, NAS PMID:19158380

Complexes and other annotated entities (1):
- Chromosomal passenger complex: involved in, NAS PMID:19158380

Further genes annotated to more specific terms (5):
- CSM1 (Csm1p)
- MAM1 (Mam1p)
- DSN1 (MIND complex subunit DSN1)
- LRS4 (Lrs4p)
- HRR25 (serine/threonine protein kinase HRR25)
